microRNA set: TMPRSS11B
Species: Homo sapiens
Database: miEAA, miRTarBase mature

microRNAs (10):
hsa-miR-6830-3p hsa-miR-6845-3p hsa-miR-6809-3p hsa-miR-6875-3p hsa-miR-4659a-3p hsa-miR-6833-3p hsa-miR-4659b-3p hsa-miR-942-5p hsa-miR-6873-3p hsa-miR-4768-5p
